VENETOCLAX
Homo sapiens, Enrichr library DGIdb Drug Targets 2024

Set type: protein targets of a drug or compound
Resource: https://dgidb.org/

Genes (17):
FLT3, IDH1, KIT, KDM6A, IDH2, ABL1, PIK3CA, BCL2, PTEN, IGH, NRAS, ALK, ATM, BRAF, NPM1, TP53, KMT2A
